Organism: Mus musculus
Source: miEAA, GO Annotations indirect mature

microRNAs (1):
mmu-miR-455-3p

microRNA set: regulation of vitamin A metabolic process (GO:1901738)
